# GABPA (GA binding protein transcription factor subunit alpha)

Organism: Homo sapiens
Source: TransmiR v3, ChIP-seq

Level 1: binding at a predicted promoter (362):
hsa-let-7g, hsa-mir-10392, hsa-mir-10393, hsa-mir-10394, hsa-mir-10395, hsa-mir-10396a, hsa-mir-10397, hsa-mir-10398, hsa-mir-10399, hsa-mir-10401, hsa-mir-10523, hsa-mir-10525, hsa-mir-10a, hsa-mir-11401, hsa-mir-1179, hsa-mir-1180, hsa-mir-1183, hsa-mir-1184-1, hsa-mir-12119, hsa-mir-12120, hsa-mir-12121, hsa-mir-12122, hsa-mir-12126, hsa-mir-12127, hsa-mir-12128,
hsa-mir-12129, hsa-mir-12130, hsa-mir-12132, hsa-mir-12136, hsa-mir-1225, hsa-mir-1234, hsa-mir-1237, hsa-mir-1243, hsa-mir-1244-1, hsa-mir-1249, hsa-mir-1258, hsa-mir-1271, hsa-mir-1273h, hsa-mir-129-2, hsa-mir-1293, hsa-mir-1296, hsa-mir-1301, hsa-mir-1302-10, hsa-mir-1302-2, hsa-mir-1302-3, hsa-mir-1302-8, hsa-mir-1302-9, hsa-mir-1303, hsa-mir-132, hsa-mir-135b,
hsa-mir-141, hsa-mir-144, hsa-mir-146a, hsa-mir-146b, hsa-mir-151a, hsa-mir-153-1, hsa-mir-1538, hsa-mir-15a, hsa-mir-16-1, hsa-mir-181c, hsa-mir-181d, hsa-mir-1843, hsa-mir-190a, hsa-mir-191, hsa-mir-195, hsa-mir-196a-2, hsa-mir-197, hsa-mir-1972-1, hsa-mir-1972-2, hsa-mir-199b, hsa-mir-200c, hsa-mir-2110, hsa-mir-2115, hsa-mir-212, hsa-mir-219a-1,
hsa-mir-223, hsa-mir-23a, hsa-mir-23b, hsa-mir-24-1, hsa-mir-24-2, hsa-mir-2681, hsa-mir-27a, hsa-mir-27b, hsa-mir-28, hsa-mir-29b-2, hsa-mir-29c, hsa-mir-3124, hsa-mir-3128, hsa-mir-3132, hsa-mir-3134, hsa-mir-3135a, hsa-mir-3137, hsa-mir-3139, hsa-mir-3142, hsa-mir-3143, hsa-mir-3154, hsa-mir-3155a, hsa-mir-3159, hsa-mir-3170, hsa-mir-3171,
hsa-mir-3173, hsa-mir-3180-1, hsa-mir-3180-2, hsa-mir-3180-3, hsa-mir-3180-4, hsa-mir-3180-5, hsa-mir-3183, hsa-mir-3184, hsa-mir-3186, hsa-mir-3190, hsa-mir-3196, hsa-mir-3197, hsa-mir-3198-1, hsa-mir-3198-2, hsa-mir-3202-1, hsa-mir-326, hsa-mir-337, hsa-mir-339, hsa-mir-33b, hsa-mir-3609, hsa-mir-3613, hsa-mir-3619, hsa-mir-3620, hsa-mir-3648-1, hsa-mir-3648-2,
hsa-mir-3649, hsa-mir-3661, hsa-mir-3670-1, hsa-mir-3670-2, hsa-mir-3670-3, hsa-mir-3670-4, hsa-mir-3675, hsa-mir-3678, hsa-mir-3679, hsa-mir-3680-1, hsa-mir-3680-2, hsa-mir-3688-2, hsa-mir-3692, hsa-mir-3909, hsa-mir-3912, hsa-mir-3913-1, hsa-mir-3913-2, hsa-mir-3919, hsa-mir-3921, hsa-mir-3927, hsa-mir-3928, hsa-mir-3934, hsa-mir-3976, hsa-mir-425, hsa-mir-4252,
hsa-mir-4257, hsa-mir-4260, hsa-mir-4263, hsa-mir-4265, hsa-mir-4284, hsa-mir-4285, hsa-mir-4289, hsa-mir-4304, hsa-mir-4308, hsa-mir-4309, hsa-mir-4321, hsa-mir-4323, hsa-mir-4425, hsa-mir-4429, hsa-mir-4444-2, hsa-mir-4449, hsa-mir-4452, hsa-mir-4469, hsa-mir-4477a, hsa-mir-4483, hsa-mir-4488, hsa-mir-4489, hsa-mir-4499, hsa-mir-4503, hsa-mir-4505,
hsa-mir-4508, hsa-mir-450a-1, hsa-mir-450a-2, hsa-mir-450b, hsa-mir-4513, hsa-mir-4514, hsa-mir-4519, hsa-mir-451a, hsa-mir-4520-2, hsa-mir-4521, hsa-mir-4526, hsa-mir-4530, hsa-mir-4536-1, hsa-mir-4536-2, hsa-mir-4632, hsa-mir-4633, hsa-mir-4638, hsa-mir-4645, hsa-mir-4648, hsa-mir-4649, hsa-mir-4653, hsa-mir-4660, hsa-mir-4665, hsa-mir-4667, hsa-mir-4669,
hsa-mir-4671, hsa-mir-4672, hsa-mir-4673, hsa-mir-4674, hsa-mir-4678, hsa-mir-4680, hsa-mir-4681, hsa-mir-4683, hsa-mir-4687, hsa-mir-4697, hsa-mir-4698, hsa-mir-4705, hsa-mir-4710, hsa-mir-4712, hsa-mir-4714, hsa-mir-4716, hsa-mir-4726, hsa-mir-4728, hsa-mir-4731, hsa-mir-4732, hsa-mir-4733, hsa-mir-4734, hsa-mir-4736, hsa-mir-4737, hsa-mir-4738,
hsa-mir-4746, hsa-mir-4747, hsa-mir-4749, hsa-mir-4751, hsa-mir-4754, hsa-mir-4755, hsa-mir-4757, hsa-mir-4767, hsa-mir-4784, hsa-mir-4785, hsa-mir-4793, hsa-mir-4794, hsa-mir-4795, hsa-mir-4797, hsa-mir-4802, hsa-mir-497, hsa-mir-5004, hsa-mir-5010, hsa-mir-5087, hsa-mir-5093, hsa-mir-516b-2, hsa-mir-5190, hsa-mir-5192, hsa-mir-5194, hsa-mir-520g,
hsa-mir-542, hsa-mir-548a-2, hsa-mir-548al, hsa-mir-548aq, hsa-mir-548at, hsa-mir-548f-1, hsa-mir-548f-3, hsa-mir-548p, hsa-mir-548s, hsa-mir-548z, hsa-mir-552, hsa-mir-5584, hsa-mir-563, hsa-mir-564, hsa-mir-568, hsa-mir-5682, hsa-mir-5689, hsa-mir-5690, hsa-mir-5692c-2, hsa-mir-5693, hsa-mir-5698, hsa-mir-5703, hsa-mir-5706, hsa-mir-572, hsa-mir-5787,
hsa-mir-582, hsa-mir-591, hsa-mir-601, hsa-mir-603, hsa-mir-606, hsa-mir-6073, hsa-mir-6077, hsa-mir-608, hsa-mir-6080, hsa-mir-6081, hsa-mir-6089-1, hsa-mir-612, hsa-mir-6132, hsa-mir-615, hsa-mir-635, hsa-mir-639, hsa-mir-642a, hsa-mir-6504, hsa-mir-6505, hsa-mir-651, hsa-mir-6511a-2, hsa-mir-6513, hsa-mir-6515, hsa-mir-6529, hsa-mir-661,
hsa-mir-663a, hsa-mir-665, hsa-mir-670, hsa-mir-6724-1, hsa-mir-6724-3, hsa-mir-6730, hsa-mir-6740, hsa-mir-6753, hsa-mir-6755, hsa-mir-6756, hsa-mir-6764, hsa-mir-6770-2, hsa-mir-6773, hsa-mir-6774, hsa-mir-6777, hsa-mir-6782, hsa-mir-6784, hsa-mir-6787, hsa-mir-6796, hsa-mir-6800, hsa-mir-6810, hsa-mir-6813, hsa-mir-6825, hsa-mir-6829, hsa-mir-6835,
hsa-mir-6841, hsa-mir-6842, hsa-mir-6843, hsa-mir-6858, hsa-mir-6859-2, hsa-mir-6883, hsa-mir-6886, hsa-mir-7-1, hsa-mir-7-2, hsa-mir-7-3, hsa-mir-7106, hsa-mir-7109, hsa-mir-7112, hsa-mir-7114, hsa-mir-7150, hsa-mir-7159, hsa-mir-718, hsa-mir-760, hsa-mir-7846, hsa-mir-7852, hsa-mir-7854, hsa-mir-7973-2, hsa-mir-7976, hsa-mir-8059, hsa-mir-8067,
hsa-mir-8076, hsa-mir-8082, hsa-mir-8089, hsa-mir-8485, hsa-mir-9-2, hsa-mir-9-3, hsa-mir-935, hsa-mir-9898, hsa-mir-9902-1, hsa-mir-9902-2, hsa-mir-9903, hsa-mir-9986

Level 2: binding at a promoter supported by high-throughput data (499):
hsa-let-7a-1, hsa-let-7a-3, hsa-let-7b, hsa-let-7c, hsa-let-7d, hsa-let-7f-1, hsa-let-7i, hsa-mir-101-1, hsa-mir-101-2, hsa-mir-103a-1, hsa-mir-103a-2, hsa-mir-106a, hsa-mir-106b, hsa-mir-1178, hsa-mir-1181, hsa-mir-1200, hsa-mir-1203, hsa-mir-1226, hsa-mir-1227, hsa-mir-1233-1, hsa-mir-1233-2, hsa-mir-1236, hsa-mir-1238, hsa-mir-1248, hsa-mir-1254-1,
hsa-mir-1255b-2, hsa-mir-125b-2, hsa-mir-126, hsa-mir-1266, hsa-mir-1268b, hsa-mir-1273c, hsa-mir-1273d, hsa-mir-1277, hsa-mir-1278, hsa-mir-128-1, hsa-mir-1281, hsa-mir-1284, hsa-mir-1285-1, hsa-mir-1287, hsa-mir-1288, hsa-mir-1289-1, hsa-mir-1291, hsa-mir-1292, hsa-mir-1294, hsa-mir-1302-11, hsa-mir-1302-4, hsa-mir-1302-5, hsa-mir-1304, hsa-mir-1306, hsa-mir-1307,
hsa-mir-130b, hsa-mir-1322, hsa-mir-140, hsa-mir-142, hsa-mir-148b, hsa-mir-149, hsa-mir-150, hsa-mir-1539, hsa-mir-15b, hsa-mir-16-2, hsa-mir-17, hsa-mir-182, hsa-mir-1825, hsa-mir-183, hsa-mir-185, hsa-mir-186, hsa-mir-18a, hsa-mir-18b, hsa-mir-1908, hsa-mir-1909, hsa-mir-1914, hsa-mir-192, hsa-mir-194-2, hsa-mir-1976, hsa-mir-19a,
hsa-mir-19b-1, hsa-mir-19b-2, hsa-mir-200a, hsa-mir-200b, hsa-mir-20a, hsa-mir-20b, hsa-mir-21, hsa-mir-22, hsa-mir-2277, hsa-mir-2278, hsa-mir-2467, hsa-mir-25, hsa-mir-26b, hsa-mir-2861, hsa-mir-2909, hsa-mir-296, hsa-mir-298, hsa-mir-301a, hsa-mir-301b, hsa-mir-3064, hsa-mir-30b, hsa-mir-30c-1, hsa-mir-30d, hsa-mir-30e, hsa-mir-3115,
hsa-mir-3116-1, hsa-mir-3121, hsa-mir-3122, hsa-mir-3126, hsa-mir-3130-2, hsa-mir-3136, hsa-mir-3138, hsa-mir-3140, hsa-mir-3146, hsa-mir-3150a, hsa-mir-3153, hsa-mir-3157, hsa-mir-3158-1, hsa-mir-3160-1, hsa-mir-3162, hsa-mir-3163, hsa-mir-3164, hsa-mir-3165, hsa-mir-3175, hsa-mir-3176, hsa-mir-3177, hsa-mir-3179-1, hsa-mir-3179-4, hsa-mir-3181, hsa-mir-3192,
hsa-mir-3199-2, hsa-mir-32, hsa-mir-320a, hsa-mir-320b-2, hsa-mir-320e, hsa-mir-340, hsa-mir-342, hsa-mir-3605, hsa-mir-3607, hsa-mir-361, hsa-mir-3610, hsa-mir-3611, hsa-mir-3614, hsa-mir-3618, hsa-mir-363, hsa-mir-3651, hsa-mir-3652, hsa-mir-3653, hsa-mir-3654, hsa-mir-3655, hsa-mir-3656, hsa-mir-3658, hsa-mir-3662, hsa-mir-3667, hsa-mir-3671,
hsa-mir-3677, hsa-mir-378d-2, hsa-mir-378e, hsa-mir-3910-2, hsa-mir-3916, hsa-mir-3926-1, hsa-mir-3940, hsa-mir-3941, hsa-mir-3942, hsa-mir-3960, hsa-mir-423, hsa-mir-4258, hsa-mir-429, hsa-mir-4295, hsa-mir-4307, hsa-mir-4315-1, hsa-mir-4315-2, hsa-mir-4326, hsa-mir-4420, hsa-mir-4422, hsa-mir-4434, hsa-mir-4435-1, hsa-mir-4435-2, hsa-mir-4438, hsa-mir-4439,
hsa-mir-4440, hsa-mir-4441, hsa-mir-4444-1, hsa-mir-4445, hsa-mir-4446, hsa-mir-4448, hsa-mir-4451, hsa-mir-4453, hsa-mir-4457, hsa-mir-4459, hsa-mir-4467, hsa-mir-4479, hsa-mir-4482, hsa-mir-4485, hsa-mir-4498, hsa-mir-4504, hsa-mir-4506, hsa-mir-4511, hsa-mir-4512, hsa-mir-4515, hsa-mir-4517, hsa-mir-4518, hsa-mir-4520-1, hsa-mir-4533, hsa-mir-4534,
hsa-mir-454, hsa-mir-4641, hsa-mir-4642, hsa-mir-4644, hsa-mir-4646, hsa-mir-4647, hsa-mir-4651, hsa-mir-4655, hsa-mir-4657, hsa-mir-4658, hsa-mir-4659a, hsa-mir-4663, hsa-mir-4664, hsa-mir-4668, hsa-mir-4676, hsa-mir-4677, hsa-mir-4685, hsa-mir-4688, hsa-mir-4690, hsa-mir-4691, hsa-mir-4701, hsa-mir-4706, hsa-mir-4707, hsa-mir-4709, hsa-mir-4720,
hsa-mir-4721, hsa-mir-4723, hsa-mir-4727, hsa-mir-4729, hsa-mir-4730, hsa-mir-4741, hsa-mir-4742, hsa-mir-4743, hsa-mir-4745, hsa-mir-4748, hsa-mir-4750, hsa-mir-4753, hsa-mir-4756, hsa-mir-4761, hsa-mir-4762, hsa-mir-4763, hsa-mir-4765, hsa-mir-4766, hsa-mir-4769, hsa-mir-4771-2, hsa-mir-4775, hsa-mir-4777, hsa-mir-4779, hsa-mir-4781, hsa-mir-4782,
hsa-mir-4786, hsa-mir-4787, hsa-mir-4796, hsa-mir-4799, hsa-mir-4803, hsa-mir-4804, hsa-mir-484, hsa-mir-486-1, hsa-mir-4999, hsa-mir-499a, hsa-mir-5000, hsa-mir-5001, hsa-mir-5006, hsa-mir-5009, hsa-mir-5047, hsa-mir-5088, hsa-mir-5089, hsa-mir-5090, hsa-mir-5091, hsa-mir-5094, hsa-mir-5096, hsa-mir-5187, hsa-mir-544b, hsa-mir-548ac, hsa-mir-548ag-2,
hsa-mir-548ar, hsa-mir-548aw, hsa-mir-548bb, hsa-mir-548c, hsa-mir-548d-1, hsa-mir-548e, hsa-mir-548l, hsa-mir-548n, hsa-mir-548o-2, hsa-mir-548u, hsa-mir-548v, hsa-mir-550a-1, hsa-mir-550a-2, hsa-mir-553, hsa-mir-555, hsa-mir-558, hsa-mir-5581, hsa-mir-5583-2, hsa-mir-5585, hsa-mir-5587, hsa-mir-562, hsa-mir-569, hsa-mir-5695, hsa-mir-5697, hsa-mir-571,
hsa-mir-576, hsa-mir-579, hsa-mir-580, hsa-mir-581, hsa-mir-586, hsa-mir-588, hsa-mir-589, hsa-mir-593, hsa-mir-597, hsa-mir-598, hsa-mir-600, hsa-mir-607, hsa-mir-6070, hsa-mir-6075, hsa-mir-611, hsa-mir-6125, hsa-mir-6133, hsa-mir-616, hsa-mir-621, hsa-mir-623, hsa-mir-627, hsa-mir-628, hsa-mir-630, hsa-mir-632, hsa-mir-636,
hsa-mir-637, hsa-mir-638, hsa-mir-640, hsa-mir-641, hsa-mir-643, hsa-mir-644a, hsa-mir-646, hsa-mir-647, hsa-mir-6501, hsa-mir-6506, hsa-mir-6511a-1, hsa-mir-6511b-1, hsa-mir-6511b-2, hsa-mir-6512, hsa-mir-6514, hsa-mir-6516, hsa-mir-658, hsa-mir-659, hsa-mir-664a, hsa-mir-664b, hsa-mir-671, hsa-mir-6719, hsa-mir-6721, hsa-mir-6726, hsa-mir-6727,
hsa-mir-6728, hsa-mir-6729, hsa-mir-6731, hsa-mir-6733, hsa-mir-6734, hsa-mir-6735, hsa-mir-6737, hsa-mir-6738, hsa-mir-6741, hsa-mir-6742, hsa-mir-6743, hsa-mir-6747, hsa-mir-6748, hsa-mir-6749, hsa-mir-6750, hsa-mir-6751, hsa-mir-6752, hsa-mir-6754, hsa-mir-6757, hsa-mir-6758, hsa-mir-6759, hsa-mir-6762, hsa-mir-6763, hsa-mir-6766, hsa-mir-6768,
hsa-mir-6769a, hsa-mir-6769b, hsa-mir-6770-1, hsa-mir-6770-3, hsa-mir-6771, hsa-mir-6772, hsa-mir-6776, hsa-mir-6780b, hsa-mir-6781, hsa-mir-6783, hsa-mir-6785, hsa-mir-6786, hsa-mir-6789, hsa-mir-6790, hsa-mir-6791, hsa-mir-6793, hsa-mir-6797, hsa-mir-6798, hsa-mir-6799, hsa-mir-6801, hsa-mir-6802, hsa-mir-6803, hsa-mir-6804, hsa-mir-6805, hsa-mir-6806,
hsa-mir-6807, hsa-mir-6808, hsa-mir-6812, hsa-mir-6814, hsa-mir-6816, hsa-mir-6819, hsa-mir-6820, hsa-mir-6821, hsa-mir-6822, hsa-mir-6823, hsa-mir-6824, hsa-mir-6826, hsa-mir-6831, hsa-mir-6832, hsa-mir-6833, hsa-mir-6834, hsa-mir-6836, hsa-mir-6837, hsa-mir-6838, hsa-mir-6839, hsa-mir-6840, hsa-mir-6844, hsa-mir-6846, hsa-mir-6847, hsa-mir-6848,
hsa-mir-6849, hsa-mir-6850, hsa-mir-6851, hsa-mir-6852, hsa-mir-6853, hsa-mir-6854, hsa-mir-6855, hsa-mir-6856, hsa-mir-6857, hsa-mir-6859-1, hsa-mir-6859-3, hsa-mir-6862-1, hsa-mir-6862-2, hsa-mir-6864, hsa-mir-6865, hsa-mir-6866, hsa-mir-6868, hsa-mir-6869, hsa-mir-6871, hsa-mir-6873, hsa-mir-6874, hsa-mir-6877, hsa-mir-6878, hsa-mir-6879, hsa-mir-6881,
hsa-mir-6882, hsa-mir-6884, hsa-mir-6885, hsa-mir-6889, hsa-mir-6890, hsa-mir-6892, hsa-mir-6894, hsa-mir-6895, hsa-mir-7107, hsa-mir-7108, hsa-mir-7110, hsa-mir-7111, hsa-mir-7113, hsa-mir-7161, hsa-mir-761, hsa-mir-762, hsa-mir-766, hsa-mir-769, hsa-mir-7703, hsa-mir-7705, hsa-mir-7850, hsa-mir-7851, hsa-mir-7974, hsa-mir-8055, hsa-mir-8057,
hsa-mir-8063, hsa-mir-8072, hsa-mir-8075, hsa-mir-8077, hsa-mir-877, hsa-mir-922, hsa-mir-924, hsa-mir-92a-1, hsa-mir-92a-2, hsa-mir-93, hsa-mir-933, hsa-mir-937, hsa-mir-939, hsa-mir-940, hsa-mir-941-1, hsa-mir-941-2, hsa-mir-941-3, hsa-mir-941-4, hsa-mir-941-5, hsa-mir-942, hsa-mir-943, hsa-mir-95, hsa-mir-96, hsa-mir-99a
